Organism: Homo sapiens
Source: Harmonizome dataset DepMap CRISPR Gene Dependency
Set type: cell line
Association: gene-cell line associations by sensitivity of cell line to gene knockdown
Measurement: relative cell proliferation

Genes (199):
ACBD6, KRTAP12-2, CEMIP2, AKAP9, TRO, SYTL1, FAM184A, GLUL, E2F7, MPC2, DYNC1LI1, DBT, STH, EDN3, PARP4, C2orf69, SLC22A7, TXNDC17, HIRIP3, TOMM34, DNAJA2, RAB33B, PRKAR2A, JTB, C22orf42,
TBC1D9, A4GNT, RSBN1L, HS2ST1, SACS, SEMG2, DYNC1LI2, ADAMTS17, DMAC2L, ETV3L, EIF2AK4, SKAP1, PLK5, NKTR, ZKSCAN2, GNAI2, PSMD10, EMD, FGFR1, DLGAP2, CISH, CDC42EP2, SLC13A2, RGS20, KLK7,
ZNF420, SYNJ2BP, CASTOR1, GSTA3, GCNT3, ASB12, ETFB, G6PD, FMNL3, ZAP70, VWA7, ZNF556, CORO1C, HSD3B2, ASNS, TMEM167B, REG1B, SPATA19, OR52J3, HIBCH, FBXO42, EGR4, TMEM35A, SSTR3, MIF,
KRT5, CCL7, AIMP1, CALR3, RTL8B, ZNF587B, LYZL6, NUDT11, COX7A1, KRT2, IP6K1, ATL3, CFAP126, AQP10, DNAL1, CCDC74A, GNGT1, KRTAP6-1, IQCJ, KRTAP3-3, CCT6B, SH3BGR, KLF2, FERD3L, GAN,
PEBP1, GPSM2, HELZ2, CDC42BPB, LCE3B, PSMD9, PITPNM3, ALX3, SEPTIN2, FSD1, IFIH1, FOXO3B, ERMAP, GOT2, PAM, ALDH9A1, KIF15, LMO1, IFNA7, KREMEN1, EIPR1, STEAP1, NANOS3, CYREN, OR1F1,
BRCA1, KCNN2, C2CD4D, MEX3D, MARCHF10, MAPT, BCAT2, PC, C5orf24, NAALADL2, SLC12A2, CDC34, ETFDH, TRAPPC13, ZNF468, PTPRG, ZYG11B, VKORC1, CARD14, ZNF611, SSX5, GNAI3, TMEM151A, POU3F2, GNAO1,
MYPN, ZBTB47, PEAK3, F3, CAMK2D, LIN7B, SP9, HORMAD2, LEMD2, TMEM38B, ANKRD39, UPP1, YWHAH, CRYBB2, PRR4, DIPK1C, SPECC1L, PITX1, TMEM182, CHRM2, C20orf96, SH2D1B, KEAP1, NUDT16, KCNH8,
WHAMM, C1QTNF6, TEDDM1, PDE11A, FAHD1, IRGC, FNDC8, CRISP2, USP6, CALHM4, SAMD10, SELENOW, HEPH, HBM, NDEL1, ADAMTS12, TIGD2, GPR176, SRSF9, MAP7D3, COG2, SLF2, ANKS6, ANKRD13D

Gene list: SKLMS1
Link: https://depmap.org/portal/cell_line/ACH-000145
